Organism: Homo sapiens
Source: Harmonizome dataset Klijn et al., Nat. Biotechnol., 2015 Cell Line Gene Expression Profiles
Set type: cell line
Association: gene-cell line associations by differential expression of gene across cell lines
Measurement: gene expression by RNA-seq

High expression (593):
UPB1, SERPINB6, ARNT2, DAB2, WWC2, C1orf198, MGARP, WNT2B, SZRD1, SH2D4A, OXTR, DLG1-AS1, HYI, LRRC61, TMC3, ATP10D, MEGF6, CCDC80, FSTL3, ST7L, SYNGR3, SLC12A8, ZNF664-FAM101A, GSDME, ZBED5,
ITSN1, EXOC6B, TK2, RIPOR1, RHOBTB3, FHIP2A, ANKRD37, ARHGAP17, FSTL1, DRAM1, BST1, ANXA3, ASCC3, GADD45A, PSTK, DLG1, KLHL35, RAD18, BMP2K, UGP2, CRIM1, UBXN6, SNX6, ABCA17P, ERCC2,
ARF4, AKIP1, RDH10, ZFR2, ASPHD1, SLC8B1, NFYB, NKPD1, THBS2, SH3TC1, SPARC, DNAH10, ETV7, CAMK2A, SNORD97, SCO1, TRIM16, PAPSS2, NMU, NEK7, SLC7A7, SZT2, MIR22HG, HEG1, LMO4,
FAM53A, GSTM4, BEND3P3, TMEM160, FADS3, IQCK, DDX60L, ALDH1A3, DOCK11, GLS, MATN2, MYRF, DHX58, PLEKHA7, ABCG2, TAX1BP3, PLEKHA2, PGM2, PARP3, USP4, RGS11, HOXA5, MMP24, C4A, CFL2,
LACC1, CDH4, EIF4G2, GRIN2C, CRLS1, HELZ2, C4B, TMEM50A, PNPLA6, P2RX5-TAX1BP3, ACTR3C, LAP3, C1R, GUK1, CPPED1, RABEP2, MX1, GDPD5, MEST, HOXA3, WDR1, PKP2, C4B_2, TNXB, PAWR,
GPRC5B, ABCC10, IFIT1, SLC15A3, PLEKHG4, UTRN, SLC25A4, TAX1BP1, IFIT3, AOX1, LETM2, CDIP1, POLH, KCTD20, GRIK1, PGM1, LRP2BP, ANKRD13C, SEL1L3, ADARB1, TRANK1, GPR137, NAALADL1, ZFPL1, PARP12,
ZFYVE28, GALNS, COBLL1, STING1, GRIP2, ABI3BP, UBA7, PLS3, CFB, SNX25, SERAC1, ACVR1C, LOC100505942, TRIM5, TRADD, BICDL1, PLA2G15, UNC5B, ATG7, VSIR, TXNRD1, GOLGA3, PODXL, DCTD, PLSCR3,
HSD3B7, RNH1, DAPK1, SBSPON, HTT, ARHGAP18, MYL12B, GAS6, TAGLN, TUFT1, ROR1, MARCHF2, HEATR5A, SNORD18A, WDR97, SBNO2, REC8, DYNLT4, LATS2, DAPK3, MYL12A, ADORA2A-AS1, ADGRG6, CROCC, ALDH8A1,
STEAP3, PRECSIT, ZBTB47, TMEM219, TMEM256-PLSCR3, NECAP2, CEMIP, GRAMD2B, AFAP1, PHLDB1, PLD2, TRAPPC1, MTSS2, C1S, SLC46A3, PROCR, NCOA7, MICAL2, STK11, SKIC2, VTN, MIR22, MRAS, TMEM45A, CD151,
TGM1, GRIP1, MAP2K4, ARHGEF26, SPTAN1, TRIM78P, SNX18, CYLD, MYO1C, LPAR5, EHD1, PNPO, RFX2, PDLIM1, ATG2A, DENND6A, PEF1, AQP1, BAX, TSPAN3, PHLPP2, RARB, XPR1, PRSS36, FHL2,
ABCA3, TSC22D1-AS1, ULK2, ABLIM2, COL5A2, EPHA2, LACTB, FDXR, WWC1, ITGAM, BDNF-AS, CES2, LDLRAD2, ADAMTS7, KIRREL3, PRORP, GADD45B, DHDDS, PGBD3, WDR37, ZFPM1, RHOA, MARCHF5, SHFL, ABCB8,
FAM177A1, RPL26L1, HSPG2, BDNF, PINK1, USB1, CACUL1, STX2, PNPLA2, MIRLET7BHG, SHROOM3, IL32, HEBP1, SLX9, ADAM9, SLC4A2, DAG1, TBL3, JAZF1, ECHDC2, IFI6, PLEKHB1, PML, KLC3, SEC24C,
ARMC5, CCDC71L, UQCRFS1, SAMD11, SLC41A3, CARNS1, TRIM22, SAMD9L, UBA6, RBBP8, RIMKLB, PIGQ, DEAF1, SRP54, WHR1, GNB5, GLIPR1, BAP1, SLC25A22, TANC1, SAMHD1, ZZEF1, PPME1, TMEM266, VTA1,
COQ8B, SLC5A10, TANGO6, PRDX3, SH3PXD2A, FLNC, ERCC6, MAP4, MSX1, MYH3, MAN2B2, AASS, PLEKHM2, DDX49, CGREF1, CYP4V2, IDUA, AP2M1, HECTD3, EID2, PARVA, ATP7B, CYBRD1, WDR13, STAT5A,
DNAJC4, IFI27, SLC9D1, C6orf52, NOX1, BTBD19, BAD, IRF7, LOC100287837, CHMP6, OAS3, AP2A1, FYN, NPEPL1, SACK1G, ZBTB18, NBPF3, RBP5, LIMCH1, ZMAT3, DUSP1, ADGRG4, FYCO1, ARHGEF17, CDKN1A,
PCSK4, OPTN, BACC1, CALD1, PARD3B, MMRN2, MPZL1, COMMD8, KRT7, PTTG1IP, DDX47, GAD1, RECK, RAB11B, NMT2, MAP3K7CL, OPN3, HACD1, FGF18, WWOX, TMEM217, OPA3, DHX37, STX18, EVI5L,
NFKBIA, FAM86DP, USP35, TRIM46, UFSP2, MYL5, FCHSD1, ARHGAP23, DGKQ, MYL9, SEC13, ZDHHC24, MYH10, CEP164, HPS5, SARM1, ACTN4, RNASEL, NUMBL, PLK2, TUBB6, GPR156, SLC20A2, RTL8B, ANKRD13A,
HMOX2, C1RL-AS1, GNAI2, MBOAT7, PPM1H, SH3BP5, PCSK7, TNFRSF1A, LOC100506870, AP3D1, VPS26C, KLF11, RAB11FIP1, B4GALT4, VPS53, IFI35, TBC1D4, ZNF641, KIF17, ZNF783, APBB2, MAP3K8, CHPF2, SMPD3, DNAH1,
ICOSLG, ANO10, IL15RA, CLIC4, ZYX, FAM184B, ALDH3A2, SNORA61, IL17RC, OASL, STARD5, MIR497HG, B9D2, PARP9, LRRC1, ALKBH7, TINAGL1, SPECC1, MIR671, CEP170, ICAM1, MBNL2, SIPA1L3, CAVIN1, SERPINH1,
SLC38A7, ISG15, SOCS2, DIAPH3, LOC100268168, WFS1, BRME1, RPL23AP64, ZNF428, TMEM14A, TENT5B, SNTB2, LHPP, PALS1, MARCHF3, SHISA5, FLNB-AS1, MEX3B, ITGB2, OAS2, YIPF5, MEIS2, DAGLA, TCEAL3, PRPS1,
PDE5A, CHST5, PFKL, NFIC, RAPGEF2, HSF2BP, ACOX3, ASH2L, TRIM34, EZR, FRMD4A, SLC22A5, NAF1, CTNS, KCNE2, GSDMA, AMMECR1, PDE6B, NAPA, VASN, DDX60, CDON, IQCJ-SCHIP1, GNG12, SRRM5,
BSDC1, MED16, CSTPP1, RPS27L, LMNTD2, MAGI1, FAM174C, STAT2, SCHIP1, SAMD9, PHTF2, PSMD3, AGPAT3, FLNB, MXD4, TCF25, DPP3, KPNA6, TRIM6-TRIM34, TCP11L1, ZDHHC14, HIVEP1, CROT, CCNYL1, PARP14,
LINC00294, APEH, CREB3L1, MAK, MIGA1, CFAP57, TCAIM, EID3, DYNLT3, TMEM115, SPG7, C1orf53, CORO1C, PKIG, SLC49A3, SEZ6L2, CCR10, PIGG, PPP2R5B, TNFSF13B, RNF11, ATP6V0E1, SNX8, H19, HLA-F,
RAB5C, HSPA2, GMPPB, EAPP, CASP3, MSLN, CUTA, ARL6IP4, HLA-H, PHLDB2, RIC8A, BCAR1, CTH, INPP5K, MT1E, GLIS2, CTIF, FRAS1

Low expression (965):
CUX1, ZNF623, ZBTB26, NF2, BCDIN3D-AS1, KANSL2, RUMY4, ZSCAN29, RCOR2, LETMD1, ZBTB6, ZNF79, ZNF740, ARIH1, ARHGEF39, RBM27, ZNF394, PROX2, ZBTB34, TIGD1, SURF2, HDHD2, CRKL, ZNF250, INIP,
CENPS-CORT, ALKBH1, RSBN1, MTF2, NRXN2, NAA30, USP37, MTBP, ICMT-DT, ZBED8L, CACNA1I, PDE7A, NDUFA6, ZNF169, SCARNA13, ACSL3, ARF6, ALKBH4, ZNF189, ZNF326, ARID4A, BCDIN3D, LOC730257, SH3BP1, LINC01588,
ZNF691, CENPS, ZNF142, MAX, WDR38, DPY19L4, STK35, LEO1, ZNF16, LOC100507554, SLC71A3P, C8orf76, MTERF4, PABIR1, TOR2A, PIGC, EIF4ENIF1, TBC1D31, TRMT5, MAML1, VAMP4, ZBED8, TMEM203, CUL3, PFDN5,
CSRNP2, CIPC, GON7, ZNF3, UBL7-DT, SOCS4, CCDC107, SLC16A4, PLEKHF2, PER2, AGO2, AP1AR, SOX7, H3C2, PKDREJ, ZKSCAN5, TTLL4, LOC100506321, GTF3C5, ZCCHC3, KCNJ13, UBR7, HEY1, MGME1, TOB2,
LOC728715, MT-TI, PGF, SNX16, COP1, HELQ, UHRF2, UBAC1, ZBED4, ONECUT2, DAP3, ZNF833P, TRMT10B, ZNF343, ABITRAM, TRIM33, MND1, SCD, NDUFA8, TMEM38B, FANCM, OIP5-AS1, CDK5RAP2, ENTPD5, ZNF782,
CORT, CSNK2A3, BCS1L, KLHL8, C22orf15, NDUFB9, FKBP3, ZNF484, PHF13, GAPVD1, DRAM2, MT-TS1, ZNF696, ZFYVE19, PSME4, HAUS2, MAPKAP1, MRPL50, LOC100507306, ZSCAN21, WARS2, FARSB, CDKL1, SNORA71E, CSNK2A1,
H2BC15, SUCO, MCM7, NAA20, SNED1, WAS, ZNF407-AS1, SURF1, DERL1, MIR939, RNF139, PPM1A, PARP2, SAMD13, STKLD1, RAD54B, PPP4R3A, ATG14, MED27, SENP1, ZFP62, RPS19BP1, GPX2, MKKS, KIAA0586,
NGDN, ZNF770, ZNF410, GPR75-ASB3, CHCHD10, NR6A1, NDUFAF6, SCAI, LARP4, PHF5A, POP7, RAD21, TRMT13, MKLN1, CPSF4, MRPS14, DARS2, HCLS1, SNW1, STK17B, RBMXL1, TMEM65, MARK3, MORC2-AS1, ATP6V1G1,
BAHD1, ZFAND1, SP1, DCAF5, DOLPP1, EIF3J-DT, URM1, LRRC57, DLL4, ZBTB25, H2BC7, ADM, BUD31, ARPC5L, CENPL, MTERF3, HMGXB4, FOXN3-AS1, ZNF510, UBE3A, RDH11, ABHD17B, ASB3, WASHC5, AFG2B,
PLCD4, RACGAP1, CSPP1, ANP32B, ZBTB48, C22orf39, CHRAC1, LIN52, RABGAP1, KATNBL1, LRR1, RTF1, CRNKL1, PCMTD1, WDR20, CHD8, C14orf93, TTC5, RDH12, ESR2, POLR3F, PCDHB13, DDX20, TEX10, GZF1,
C9orf85, IRS1, UTP23, ATP5MF-PTCD1, DCAF13, PMPCB, GGT1, ARMC1, PTBP2, INVS, LAT2, H2AZ1, EXOSC10, MORC2, TIFA, RFX3, DCLRE1C, NCBP1, TBX6, LIN54, DUT, TOX4, RMI1, MMD, TRIM32,
TIMM9, ELP1, PSMA3-AS1, ANK3, CAMSAP1, RNY5, NFIL3, AQR, KIAA2013, MED30, ZNF133, PIP4P1, UQCRC2, ATAD2, LTK, KATNBL1P6, LOC100289561, CTDSPL2, PTCD1, FANCC, NUP214, PTPDC1, CCDC117, CEP78, RPS6KA5,
SRRD, CACYBP, LOC642441, HSDL2-AS1, UBAP2, ILKAP, CENPP, DYDC2, KIF24, PRR14L, DORIP1, POLR2K, INTS8, COX14, ZHX1-C8orf76, XRCC5, LINC00482, DLST, MSL3B, TET2, EXOSC2, METTL14, GFI1, RANBP17, VRK1,
LRRC39, NFYA, TUBGCP4, WDHD1, ZNF644, TUG1, DIPK1A, CPSF2, DDX31, KNSTRN, HMGB1, RTL10, SH2D3C, ZNF221, SEMA3G, ANKZF1, ATP5MC3, CDC45, DNAAF2, LOC100630923, LINC00652, RAD21-AS1, MDP1, ATF4, NTAQ1,
MFSD8, RAD51, ZMYND19, NFX1, DYNC2I2, RPL37A, MFAP1, UBR5, RAB14, VCPKMT, ACVR1B, C15orf40, BMF, PRPF4, SERINC4, ACP7, PPP2R5E, BAG5, GSTZ1, C5, CHURC1-FNTB, ESPN, MIR1291, H2AC20, SDCBP2-AS1,
TMC5, LYSET, FP6628, BCL2L2-PABPN1, PANK2, XRN2, SYP, EIF3H, PRKRIP1, APOL4, WDFY2, SECISBP2, ERO1A, GPSM2, CYRIB, ZBTB43, TMX1, PHF20L1, OTUD6B-AS1, TRMT10A, SPAG17, DNAJC17, CD79A, SOWAHD, PAPOLA,
CATSPERD, TOPORS, TEAD2, ARF3, OSGIN2, KHDC4, INTS12, ARRDC1-AS1, VIL1, GIGYF2, IARS1, ARPP19, FANCI, SNORA2C, CPED1, RBM15, YPEL1, NFATC4, LOC728323, ANKRD46, LOC100272217, APTX, SLC19A2, TMED10P1, MAPK1,
CLSTN1, GLRX5, ALG1L2, CCNB1IP1, NSMCE2, KIAA1328, ENY2, TFIP11, LOC100507346, MSL1, PLCH1, RIDA, CEP128, KIAA1958, SMC5, MED6, SNORA66, SERHL2, PAK6, AQP3, EXOC5, APOE, FBXO34, PPP3R1, ATP23,
TCERG1, H2BC6, DCLRE1B, RPL5, PET117, ZKSCAN1, ATP5MF, ZNF473, ZGRF1, RAB3D, CEP152, MGA, TYW2, LOC642236, ZBTB37, SET, AREL1, ADGRV1, LMBR1L, MYO15A, LZIC, TAF2, TAPT1-AS1, C1orf52, TEX19,
SIGLEC10, MNAT1, MT-TQ, KLHL20, DDIT4, MTFR1, TBC1D20, PHF2, ENTPD6, PHOSPHO2, CCNT1, C9orf78, ESF1, BMS1P20, ZNF252P-AS1, SLIRP-OT1, LOC339666, GLE1, ZNF230, CTCF, GEMIN8P4, RP9, CAMTA1, LOC100128361, EBAG9,
PABPN1, DHRS2, SNORD36A, PTCH1, TCEA1, RAB33B, ZNF658, LY6K, TTLL5, TEX22, MAPK1IP1L, PPP6C, SNORD119, CTDSP1, TRUB2, RBM18, PDXP, ARHGAP9, ABCC11, HIC2, NRDE2, ANGEL1, SUPT16H, NGFR, WDR31,
RPL30, UBOX5, BUB1B, PPP2R5C, RNU7-1, ICMT, ZNF12, IGDCC4, VIRMA, TMED8, DR1, ZNF34, HADH, SNORD24, CD58, ARHGAP24, RPUSD2, APEX1, ENDOG, ZNF17, ITGB7, PPID, ZNF235, ZNF823, RPF1,
SNORD80, CHEK2, PPP1R35, CYB561D1, REXO4, RC3H1, SNHG10, L2HGDH, RCOR1, SLC71A1, WDR76, PINX1, SLC25A33, MRPL13, NXT1, LOC646999, LOC100132352, CACNA1A, MEX3C, MCM4, SPOUT1, CHKA, RBM12B, UBOX5-AS1, ZNF416,
TASP1, ERP44, LRRC37A2, LOC100335030, ALG2, SRPK1, ERH, RYK, CERCAM, CNOT4, SMARCAL1, TAF6, TMED10, CYC1, HSF1, CUTALP, NUSAP1, GINS1, TDP1, TBX1, NDUFB1, JRK, SDR39U1, TTF1, ATP5MJ,
SHC4, POLE2, THAP4, ZNF398, DMXL2, SLC11A2, BAG1, GEMIN2, CNIH1, DPM2, C4orf46, PLK4, ZNF2, ESPL1, PDE4D, PAPLN, ZNF789, SASS6, COL2A1, SLC35E3, PSCA, MEPCE, DLEU1, SPDYE3, SLC61A1,
MLXIPL, FAM110A, PIGH, MSMP, EBLN3P, TTC16, INTS6, AGPAT5, MRPS26, PTPRA, MIR4453HG, ATXN3, UBE2R2, NDUFAF5, RPGRIP1, TIGD4, KANSL1-AS1, HINT2, MOSMO, WDR5, LOC220729, MIR1244-2, MFF, PSMC3IP, PCDHB14,
HNRNPA1P10, NEMF, ZRANB3, BLM, DPH5, PAG1, DUSP5, ZNF440, FBXO48, SLC39A9, MTA3, PELI2, COX6C, GPATCH2L, PMS2P1, ADO, RNF224, ZNF839, C9orf40, SLX4IP, RND1, UBE2W, ANP32A, PTAR1, IDNK,
SMARCD1, ASB8, PLIN5, CHD7, PRMT9, DSCC1, GALNT6, FBXO45, CCNK, MBIP, LONRF1, PCNA, C1orf74, PTPN7, RAD23B, ATP5PB, RB1CC1, PSMC6, SCAND2P, CDK9, RANBP1, GGH, MDK, TGFBR1, MAD2L1,
FAM91A1, MCM8, CPSF1, DRG1, H4C5, INAFM2, DMAC2L, XRCC3, MIR4658, LDAH, ZNF200, NAA35, DBT, MT-TD, EIF3L, RABGAP1L, ZNF395, LOXL4, PLAGL2, IDH3B, NDUFA10, ZNF252P, FBXW2, WASH3P, PTDSS1,
UBE2T, DDX23, PELI1, ARHGAP11A, ZSCAN2, CKMT2-AS1, POLE3, NOP56, PCNX1, ZNF706, RTBDN, POU2F1, SHF, ZNF20, CDAN1, EIF3E, STEAP1, ZSCAN25, HYPK, RPL7A, COX19, TAF4, CSNK1E, MRPL44, TNNT1,
SPECC1L, TOR1A, ELF2, SRP14-DT, ARID3B, NOP10, BRD1, HMBOX1, SARS1, KAT14, EIF4B, RAP1GDS1, DNAJA1, LAMTOR4, ERMP1, SNURF, SMU1, PDAP1, OIP5, C8orf44, CEBPG, SIRAL2, OLMALINC, COL9A3, TRIM9,
DNAJB14, POLR2J3, SNRPN, TRAPPC6B, TMEM230, LRWD1, H2BC21, ATF1, GDAP2, SMURF1, SIVA1, C14orf119, RBIS, MYG1, UBIAD1, UBALD2, EMC4, TOMM20L, EZH2, SLC9B1, SIKE1, PARK7, PCOLCE, MTHFD1, TCAP,
H2BC13, TMC6, PDIA3P1, FANCG, DNAJC3-DT, MIR4292, ACO2, STOML2, HEATR4, TRIB3, XTBD1, TMEM74B, SRCIN1, TCF12, HAUS4, BCL7A, PLEKHG2, CGRRF1, SNORD86, EIF4E, GAS5-AS1, STAB1, THAP11, LOC100506248, KDM7A,
LCMT2, LINC00471, STRBP, FLRT1, FAM185A, QSOX2, CERS5, ZNF774, C18orf54, TSTD2, SH2B2, HSP90AA1, OXA1L, CHAC1, KNL1, HS2ST1, ANP32CP, UQCRB, CIZ1, ZNF7, GAS5, TUT7, GSTCD, RBM25, DPH6,
ERG28, RAB41, NUP50, AGFG1, KLHL25, DPH7, ZNF749, EXOSC3, SNRPD3, CCNP, SEC24B, COPS6, ZNF763, LYPLA1, GPR19, NELFB, NEK9, NUP188, PRPF38B, H4C8, NBPF14, LMTK3, HSPA12B, TGS1, BCORL1,
TAB1, DNAH3, NUCLEOLIN, KLHDC9, FBXO24, PEX14, HIPK1, MPI, ACYP1, FOS, LOC100507599, ATL2, DEPDC5, ADNP2, ILF3-DT, PRMT5-AS1, ARG2, PSMF1, TMOD1, ZNF181, IPPK, CDS2, CISD2, STRIP1, PABPC3,
CAB39, CHD1L, AP4M1, CEPT1, PATZ1, UBR1, TROAP, LY6G5C, RBM12B-AS1, SNORD17, PRRC2C, CCNE2, ARK2N, PITPNB, ITGAL, H2BC5, LEMD3, MED22, RTRAF, LOC100133315, GPR162, DHRS4-AS1, VCPIP1, ATP6V1B2, B4GALT3,
RHEBL1, IMPA1, RWDD3, MAST1, PCDHB9, SLC16A14, PASK, LINC01816, RAD51B, GBA2, CDKN3, SNRPB, CHST6, RBBP9, TSPAN7, DDHD1, PTGR3, SPRY1, PILRA, MMS22L, MIR4707, GTF2B, NUMB, TSC1, PYGO2,
YWHAZ, POLR2J2, WDR89, ZC3H3, ZNF732, HPS4, ALDOC, YY1, ABCD3, MMP11, HSPB6, LOC646719, LRIG2, ENOPH1, EMC9

Gene list: NCI-H2803
cell line derived from lung (Klijn et al., Nat. Biotechnol., 2015)
